GO term: fructose 2,6-bisphosphate metabolic process
Species: Xenopus tropicalis
Database: Gene Ontology annotations
Description: The chemical reactions and pathways involving fructose 2,6-bisphosphate. The D enantiomer is an important regulator of the glycolytic and gluconeogenic pathways. It inhibits fructose 1,6-bisphosphatase and activates phosphofructokinase.
Identifier: GO:0006003
Synonyms: fructose 2,6-bisphosphate metabolism
Parent terms: is a organophosphate metabolic process; is a carbohydrate derivative metabolic process
Aspect: biological process
Evidence codes: IBA biological aspect of ancestor; IEA electronic annotation

Genes annotated directly: acts upstream of or within, IEA | involved in, IBA (4):
- pfkfb1 (6-phosphofructo-2-kinase/fructose-2,6-biphosphatase 1)
- pfkfb2 (6-phosphofructo-2-kinase/fructose-2,6-biphosphatase 2)
- pfkfb3 (6-phosphofructo-2-kinase/fructose-2,6-biphosphatase 3)
- pfkfb4 (6-phosphofructo-2-kinase/fructose-2,6-biphosphatase 4)
